# CTC-429P9.4

Organism: Homo sapiens
Source: miEAA, NPInter precursor

microRNAs (4):
hsa-mir-6807, hsa-mir-181c, hsa-mir-181d, hsa-mir-24-1
